Organism: Homo sapiens
Source: ChEA3 tissue library, muscle
Content: genes co-expressed with the factor in samples of this tissue

Co-expressed genes (300):
SHROOM2, P3H2, MYOCD, LRRN4, NIPAL4, ADAM19, DNAJC6, CCNJL, ARID1A, NPPB, GFY, RASL11B, DNAH10OS, SEC61A2, GATA4, TJP1, CDH2, RBPMS2, KCNC3, EPPK1, EPHB3, PITPNM1, CACNA1B, FAM241B, PKP2,
NPAS4, CMTM5, ATP1A1, PACS1, SGPL1, INA, MID1, RBPMS, C1orf226, DPYSL4, MMP15, ILDR2, CRLS1, PCDH7, NECTIN2, KRT18, CADM4, ARHGAP42, NPPA, KCNH2, MLLT11, PALM2AKAP2, SYTL5, PFKP, CADPS,
CYFIP2, PRICKLE1, NAV1, GARIN1B, CTNND2, NOS1AP, SLC38A1, XPR1, PHC1P1, TRIM24, DSP, ZMAT4, WWC1, LGMN, FGD6, APLP1, TEAD3, TMEM178A, TENM2, ACE2, PLAGL2, POPDC2, MPV17L2, MAP1B, PCDHA12,
SAP130, FAM222A, KIFAP3, TMEM200C, GCNT2, VANGL2, LIMS2, TGFB2, ZNF48, RAB6B, DLG3, JUP, GRIP1, GDF2, PRKCZ, SYN1, LAPTM4B, DVL3, ERC1, CELSR1, MYL9, MYL7, VASH1, LLGL2, DENND5B,
FBXL22, SPTAN1, PCDHA11, ZNF827, MAGI1, CLDN6, HACD1, ACOX3, MYL4, BSN, EMP2, DDR1, MGAT5, ITSN1, PAK4, MASP1, EPHA2, DCAKD, TPM1, HMGN2P19, ZC4H2, LRRC4, SORBS2, UGT3A2, SLIT2,
AGRN, ACTC1, SH3GL3, ARHGAP1, SYT9, ISL1, TMC6, PLEKHA7, KCTD10, CNN1, VCL, MAP6, MEGF8, CXXC4, BCL9, DIP2B, ROR1, ERC2, RPE65, PLEKHG2, NOL4L, CHMP4C, IGF1R, ADGRG6, ZNF608,
LARP1, KCNA4, HCN4, RP11-44N17.2, KRT8, PITPNA, FRAS1, LRFN1, DIPK1B, SALL2, PPP1R13B, SYNGR3, GNAS, NPTXR, EMILIN2, LAMA5, TMEM127, TMEM63B, CGNL1, GPC1, TRAV8-1, FLOT2, UBAP2L, REEP2, SDK2,
MAGEF1, KRT8P36, ST6GAL1, EPB41L3, RAB3IP, MDGA2, NLK, GDF11, PCDHA8, HEPH, SALL1, BAK1, TM6SF2, EZR, MEX3A, SLC25A23, KIF26B, PPP6R1, PCDHA7, ADD2, ZMYM3, KCTD17, LGI2, MACROH2A1, TNNT2,
CUX2, MRTFA, FARP1, KCNK3, ZFYVE27, FGF18, B4GALNT3, SAMD10, KCNJ4, SLC6A16, TNFRSF21, SMARCA4, ATXN2, RP11-359M6.2, NCOA6, AKIRIN1, MYEF2, ZNF764, ATP11A, BTN2A1, SLC27A4, MARK1, KNOP1P5, SLC16A12, BRSK1,
AFF2, TANC1, ABCA3, ANKRD1, HSPB1, CRMP1, MYBPC3, TENT5B, KIF1A, CBL, DOT1L, KRT9, AL590762.7, MIR1915HG, KCNK13, PROSER1, PRRC2C, BCAR1, CACHD1, SLC4A2, APOE, PCDHB2, ACP2, TLR7, ERBB2,
ERVV-2, DAB1, MTCL2, SLC5A6, ANKRD52, RP11-554D14.2, OR5BH1P, MBD1, MAP3K9, SLC12A4, FHOD3, HK1, MTND1P6, TET3, EXOC6B, GJA8, SIPA1L2, PIGS, TMEM163, GPR19, ZFPM1, SPMIP4, DRC2, S1PR1, TANC2,
NHSL1, SMG7, FERMT1, NEBL, SYNPO2L, PTDSS2, CIMAP3, GAS2L1P2, MPP2, KRABD3, EPHA4, SMG5, RAI1, MACROH2A2, ATP2B4, XRCC4, ABTB2, CPVL, HAPLN4, ADGRB2, ATP1B2, AL121578.5, ADGRL3, FIGN, IGF2BP1

Transcription factor: ZFHX2 (zinc finger homeobox 2)
